Compounds and their targets, Probes & Drugs
Organism: Homo sapiens

PD243297: EGFR (cellular pActivity 9.1)
PD136098: EGFR (covalent)
PD136111: EGFR (covalent)
PD136537: EGFR (covalent)
PD136676: EGFR (covalent)
PD136798: EGFR (covalent)
PD136800: EGFR (covalent)
PD136850: EGFR (covalent)
PD136851: EGFR (covalent)
PD136852: EGFR (covalent)
PD136854: EGFR (covalent)
PD136858: EGFR (covalent)
PD136859: EGFR (covalent)
PD136873: EGFR (covalent)
PD136890: EGFR (covalent)
PD136894: EGFR (covalent)
PD136901: EGFR (covalent)
PD136917: EGFR (covalent)
PD137166: EGFR (covalent)
PD137588: EGFR (covalent)
PD137592: EGFR (covalent)
PD137601: EGFR (covalent)
PD137612: EGFR (covalent)
PD138455: EGFR (covalent)
PD138762: EGFR (covalent)
PD138804: EGFR (covalent)
PD224734: EGFR (covalent)
PD224735: EGFR (covalent)
PD224738: EGFR (covalent)
PD224739: EGFR (covalent)
PD224822: EGFR (covalent)
PD136541: EGFR (covalent); ERBB2 (covalent)
PD136757: EGFR (covalent); ERBB2 (covalent)
PD136801: EGFR (covalent; biochemical pActivity 4.12; cellular pActivity 4.12)
PD136803: EGFR (covalent; biochemical pActivity 4.18; cellular pActivity 4.18)
PD136804: EGFR (covalent; biochemical pActivity 4.24; cellular pActivity 4.24)
AZ7550: EGFR (covalent; biochemical pActivity 4.35; cellular pActivity 5.35); IGF1R (biochemical pActivity 5.8)
PD136921: EGFR (covalent; biochemical pActivity 4.48); FLT3 (biochemical pActivity 5.36); BLK (biochemical pActivity 6.97)
PD136806: EGFR (covalent; biochemical pActivity 4.51; cellular pActivity 4.51)
PD139003: EGFR (covalent; biochemical pActivity 4.61)
